Disease: schizophrenia 4
Species: Rattus norvegicus
Database: Alliance of Genome Resources disease annotations
Description: A schizophrenia that has material basis in an autosomal dominant mutation of the PRODH gene on chromosome 22q11.21.
Identifier: DOID:0070080
Synonyms: SCHIZOPHRENIA SUSCEPTIBILITY LOCUS, CHROMOSOME 22q11-RELATED; SCZD4
Parent terms: is a autosomal dominant disease; is a schizophrenia
Evidence codes: IEA electronic annotation

Associated genes (1):
- Prodh1 (proline dehydrogenase 1): implicated via orthology, IEA based on PRODH (Hsa)
